PTGFR
Homo sapiens, miEAA, miRTarBase mature

microRNAs (2):
hsa-miR-21-5p hsa-miR-570-3p
